microRNA: mmu-miR-3108-5p
Species: Mus musculus
Database: DIANA-TarBase v9

Targets supported by HITS-CLIP (1):
- Rspry1 (ring finger and SPRY domain containing 1)
